Organism: Homo sapiens
Source: Harmonizome dataset NURSA Protein Complexes
Set type: protein complex
Association: protein-protein complex associations by identification of protein in complex recovered using IP-MS
Measurement: protein complex by immuno-precipitation followed by mass spectrometry

Genes (232):
HSF1, DDX46, XPO1, HSP90AB1, PTBP2, NELFB, KIF22, CEP55, RBM4, PKP1, TP53BP1, RACGAP1, MATR3, ANXA2, WRNIP1, EEF1D, TARDBP, B3GLCT, KHSRP, EIF2S1, HNRNPC, CCT7, CNOT2, NONO, GABPA,
HNRNPF, KPNA1, ETS2, TPI1, DDX56, HNRNPU, NUP93, SFPQ, LHX3, GTF3C5, NACC1, PGK1, SARNP, ATF7, GATAD2B, DDX3Y, PCBP1, EHD4, AIP, KHDRBS1, PUF60, TFAP4, RPA1, POLR1C, ANLN,
RAVER1, DNM2, UCHL5, KPNA2, NR2C2, POU2F3, CCT4, CCT8, TPX2, DSG1, DDX19B, HSPD1, CTTNBP2NL, MAD2L1, EIF4A2, CACNG2, HAT1, EEF1A1, LRRC45, TUBB, PRDX6, LMNA, MAD1L1, POU2F1, RPA2,
DSP, DMAP1, GTF2I, HDAC1, MTA2, GAPDH, HSPA8, ACTL6A, DCD, DDIT4, DDX17, SNRPA, CNOT9, GTF2E1, NUMA1, CCT2, PDCD10, NDRG1, ATXN10, DNM1L, TFPT, DDX39A, YWHAQ, HNRNPA1, YWHAG,
DDX5, ACTA1, RUVBL2, SYNCRIP, QKI, EEF1A2, HSPA6, POLD2, HSPA1B, CDC42EP4, LAS1L, CTNND1, HNRNPK, CPSF3, PARP4, DEPDC7, CHTF18, HSP90AA1, RUVBL1, SEPTIN9, TUBB2B, SCYL2, RFC3, SAFB2, ANXA1,
CCT5, CDK9, STRIP1, RPS6KB2, RPS27A, SEPTIN2, PFKP, ANXA11, NPM1, KIF2C, FLG2, PIAS2, KIF23, ELF2, PTBP1, HDGF, CAT, POLR1E, TUBA1B, HRNR, TRIP13, HDLBP, MSH6, HNRNPH2, FUBP1,
SAMHD1, XRCC5, GATAD2A, ACTB, XRCC6, SCN7A, IQGAP1, RFC4, ENO1, PRDX1, SYMPK, PARP1, RBMX, TUBA1C, YWHAE, DDX19A, TKT, LDHA, CPSF6, PRDX2, NUDC, RFC2, SHC1, SHOC2, NCBP1,
DNAJA1, SRP54, RBBP4, GCLM, FIP1L1, MSH2, ACTC1, VIM, MOB1A, CNOT1, PLIN3, SLX9, OTUD6B, MVP, FEN1, HNRNPD, ZFP91, PSME3, KPNA6, HNRNPLL, STRN3, HSPA1A, KIFC1, SMARCE1, ABCF3,
PHGDH, HSP90B1, RBBP5, TUBB4B, RNH1, POLDIP3, SP1, TUBA3E, WTAP, RBMXL1, CPSF7, NFIA, API5, TUBB6, YWHAZ, JUP, TMPO, HSPA5, GPI, SEPTIN10, TRIM28, VCP, EIF4A1, RFX5, PDCD6IP,
TAGLN2, PCBP2, HSPB1, EIF3F, NTPCR, EIF4A3, UBA5

Gene list: BL4607 (SAFB2)
